TFB1M (Homo sapiens): relations recorded in MSigDB transcription factor motif sets

TFB1M has its expression controlled by ETS2; FOXO4; GFI1; JUN; MEF2A.